Organism: Danio rerio
Source: Alliance of Genome Resources curated wild-type expression
Aspect: zebrafish anatomy

Genes expressed here (4):
- arxa (aristaless related homeobox a): (Pharyngula:Prim-5, RNA in situ) PMID:23244389; (Pharyngula:Prim-15, RNA in situ) PMID:23244389
- gcga (glucagon a): (Larval:Day 5, RNA in situ) PMID:23484013; (Pharyngula:Prim-5, RNA in situ) PMID:23244389; 3 more
- gcgb (glucagon b): (Larval:Days 7-13, RNA in situ) PMID:28698262
- pax4 (paired box 4): (Pharyngula:Prim-5, RNA in situ) PMID:23244389

Further genes annotated to more specific terms (4):
- gck (glucokinase (hexokinase 4))
- pnoca (prepronociceptin a)
- ppdpfb (pancreatic progenitor cell differentiation and proliferation factor b)
- scinlb (scinderin like b)

Structure: glucagon secreting cell
Identifier: ZFA:0009103
Synonyms: glucagon secreting cells
Parent terms: is a peptide hormone secreting cell
Child terms with annotated genes: pancreatic A cell (8)
